Organism: Homo sapiens
Source: TFLink, small- and large-scale evidence (part 2 of 5)

Targets, continued:
NAA15, TFEB, ZNF526, SOX10, BICC1, RYR2, NAMPT, TMEM132B, ELP4, PLA2G5, RPP14, CHURC1-FNTB, ERLEC1, NDUFA6, CCNA2, LPCAT2, RIC3, OCLN, B9D2, SHCBP1L, CXCL16, LNPK, ORM1, COX7B, MCCC2,
RGS4, SDC4, G0S2, PLXND1, TSLIG3C, CABIN1, SESN1, TLX1, ASCL2, RAB10, TM4SF19, UGT1A3, LMNB1, CRX, CEP164, CCND3, CMC1, ZNF75A, MRPL33, ADAMTS9, PCYOX1L, MAML2, PHLPP1, ZNF316, PLRG1,
FUT5, KLHL24, COXFA4, ACTMAP, MBOAT7, DCLRE1B, RTN4, SETMAR, WWC2, EDN1, CHEK1, EXTL2, DRC8, TRPV3, MIMS1, ENTPD6, SLC26A4, ZNF485, MARVELD2, RBM25, OSR1, TIPE2, DISP1, ZNF580, RASL10B,
TMEM106C, AK4, SWT1, PKD2L2, ZMYM6, NPAP1, GOLGB1, ODAM, PRKN, NNMT, GIN1, WDR24, FAM222A, COL23A1, NKAIN3, RAB30, WDFY1, MCM10, SELENOF, MT1H, AAMDC, AKR7L, APC2, RPL22L1, NDRG4,
DLX4, DCLRE1C, CINP, NFIA, CRP, ASTE1, PLAU, NOPCHAP1, ZNF18, CALY, UAP1, UBA7, CPLX1, ATG16L1, ZNF267, ABHD17A, TNFRSF13C, FAIM, ABTB2, AK2, WASHC2A, GPR12, DPF3, RNF39, NOB1,
PTCD1, IL18RAP, FSD1, ARPP19, RALGDS, DAO, NME5, MTFR1L, SLC10A2, GADD45A, SH3GL2, PEX16, TOB1, DBH, HMGCR, PPP1R14B, APOBEC3F, PPP6R3, CNMD, GPR155, PITRM1, NOP10, FAM174C, SPINDOC, WWC1,
THRAP3, ANO10, PMS2, ZNF625-ZNF20, DNAJA1, HDAC10, C1orf50, FLRT2, ZSCAN5A, HSD17B12, GINS3, SH3GLB2, MDM4, USP35, LSM12, EML4, BUD31, TRAJ7, C22orf39, RASGRP4, PCTP, SLC25A30, POLR1E, STX10, FADD,
TZMP1, SRSF9, CFL1, CPNE7, KATNAL1, USF1, MME, SELENOV, KLHL27, HEATR6, BCORL1, SMIM1, BCKDHA, KHSRP, HAVCR2, STEAP1, DNAJC8, HFE, MTBP, NBEA, PRKACA, PALM3, MFSD1, DDX51, FEZ1,
KIR3DX1, PRIMPOL, DCLK3, TLE5, DNAJB12, XPA, FBXO41, MRPS5, CEP162, SH3YL1, ZNF566, MPHOSPH9, SACK1B, TSSK2, MED13L, RIPK4, SLC43A2, PTGIR, NKD2, SOX12, IL17RC, HEATR5A, NNAT, NEURL1, CCDC66,
ZNF592, NFKBIB, FAM151B, TFAP2E, SLC25A33, N4BP2, SULF2, GNAI2, KIAA0319, APEH, FNBP4, NOP53, LRRC43, GTF2E1, NCOA7, C18orf54, B4GALT6, CLMP, GFRA1, DACT3, ID1, THEMIS2, FOXP1, TMOD2, IGHA2,
AKR7A2, CSNK2B, SLC26A5, CEBPB, SLC26A2, TMEM44, REEP3, TEX54, ANKRD37, GNL3, ARRDC2, NAA80, COL18A1, GTF3C1, EVI5, S100A2, MYOM2, YAF2, TUBA3D, JRKL, ASAH2B, TNS4, PPP2R5D, NPTX2, MS4A7,
PARG, UGT2A3, ULK2, MTX3, DCUN1D3, PLXDC2, CHST6, ZNF396, TRAK1, CCDC88C, AMDHD2, PPP1R42, BIRC3, ACTR6, UGGT2, ZFAND3, ZC3H6, RPL7, GPR141, GALNT1, RPL9, SPI1, ATP11B, ZSCAN30, ACSF3,
RGL4, SCN4A, ABCA6, SLURP1, APOA2, ITGB3, POTEG, GAPDH, PDE7A, ZNF581, SSBP1, CCER1, TACC1, KLHL5, CNIH2, PTCRA, MRNIP, RBMX, KLF10, IGHMBP2, TMOD4, GALNT4, ZCCHC14, MMEL1, FHL2,
ERBB4, PSMD7, DLGAP2, PNPLA5, HPN, UBE2N, GPR162, SP7, BOC, IQCE, ALDH3B1, MDGA2, FAAP24, QRSL1, ATXN1L, ZNF750, CTNND2, HAX1, HUS1, CALM1, CD209, ZBTB22, ZBTB14, WDR70, PLEKHA8,
OCRL, ENPEP, TP53BP2, THNSL1, UPF2, MLH1, CTHRC1, HAUS2, TK1, USP36, TXNRD2, PFKP, IL18, GTF2H5, NUDT6, DHRS12, SUPT5H, PSORS1C1, FOXN2, FCER2, PHACTR1, IGLV7-43, CCDC187, H2AC21, PODN,
TPGS2, ADRA1D, ACP4, SLC35D2, WDR36, IGFBP2, MEF2A, SELENOH, CDC25A, SLC5A6, LPAR2, CNN2, RNF11, SLIT3, DNASE1L3, MYL12B, GRID2, FTL, EREG, PPME1, FAT1, CHD4, NPY, ZNF16, KCNN3,
FMO4, SYCE3, SEMA6A, PCID2, H2BC4, SPCS3, MTRES1, NHLRC1, GTPBP1, H1-1, PDGFRB, STN1, RAB12, RGS14, CMKLR1, EDEM2, ANO5, ENPP3, ANKRD36C, DEK, MRPL50, ABLIM1, IPO4, CTU1, MTERF3,
MYH3, CUL4A, ANXA9, RELT, HACD2, ANKRD24, TAF9B, UNC5C, MACROD1, HACL2, TXN2, SLC26A6, PDE9A, AMZ2, GLCCI1, TMEM25, NFYB, GABARAP, LAMP3, ACSL6, NDUFS7, NLGN1, CENPQ, RAB24, ZNF784,
PSMA6, JUP, PHETA2, CYP11A1, ZNF525, MEIKIN, SH2D1B, ASH1L, AGO2, PI16, DDX19B, TIMM13, CDK6, PABPC4L, KRABD1, ACOT2, AKAP8L, SACK1H, ATP8B3, OLFM1, ZBTB3, ENKUR, SLC38A2, ADORA1, MAT1A,
SENP7, PPP1R3G, MALRD1, UBE2J1, PCDH9, C1QA, NRAS, TSPYL6, PLAAT4, MAP4K2, CDC6, RBM7, ZNF451, PKIB, PPP1R15B, HIF1AN, HSBP1L1, STAT2, EVC2, POU4F1, NEDD4L, GATA2, ESCO2, KLK11, DYM,
WRAP73, NR2E1, IFI35, PRR29, PTS, CHCHD4, KDM1B, UNC50, CBLN3, B3GNT5, GPR137, NDUFAF3, AVP, SBNO2, ECRG4, ADAMTS18, THRSP, ARL3, BAIAP2L2, PPP1R12A, ALMS1, SLC2A13, SNX2, LRG1, RBM4,
COL19A1, MPO, FOSL1, TMEM263, TRAV13-2, SPINT2, OTUD3, KRR1, MBD1, ATF2, CR2, LCN8, SPATA20, ARHGAP1, LGALS3, COQ4, AGAP3, CACNB4, CYP7A1, GRSF1, PHACTR3, SPMIP4, UNC5B, CAPNS1, RP9,
RTCA, NAA40, COL6A1, BHLHE23, PPP1R35, BRAP, AANAT, GNRH2, PEX11B, P3H2, ZNF660, WNK2, PLEKHJ1, TMC7, B9D1, PLXNB1, GTPBP6, INTS3, PLEKHM3, YBEY, RTKN, VIM, POLDIP2, AGPAT2, FGF19,
ZNF219, VWA5B2, ID2, WDR43, USP25, MATR3, GAB2, CTSK, HOXB7, VSIG10L, FTMT, WBP11, FRG1, NINJ1, TSSC4, STX3, ARL6, INSC, TPM3, SELE, CDC42EP1, UBALD2, ESYT1, KDELR2, GADD45G,
KIT, PLEKHB1, TMEM14B, RGPD8, VPS8, DDX5, RGS20, RBM43, EGLN3, CDK5RAP1, AHNAK, STXBP1, HNRNPF, TRBJ2-6, ACSL5, P2RX4, SHTN1, SVEP1, ZDHHC7, GRIN2A, MDH2, ATE1, TSPAN33, RIBC1, ZSWIM6,
WFDC1, USP37, IPMK, ATG9A, IL1B, SMARCAL1, WDR54, RGL2, TENT4A, MIGA2, CDC26, DYRK2, PNMA2, NDUFB9, SMG9, HELT, GTPBP8, ADGRG5, RUNX3, DET1, HIRIP3, FTCD, MPV17L, JMJD4, CDK15,
ZNF497, PLAC9, ZNF419, CEP170B, AIFM3, CYP2U1, SCAND3, OSBPL8, TLE4, LKAAEAR1, PEDS1, MTCL1, MRPL14, MYBPC1, TUSC1, TRAPPC9, PRR34, SCUBE2, GABPB1, DENND11, YIF1A, ZNHIT1, ZMYND12, MRPL24, MICB,
CCDC150, PTPDC1, SEMA4A, ALKBH7, TNFRSF19, USP19, SMARCD3, UBE2D3, LAMTOR3, IGHJ4, PDZD2, QARS1, PIK3CG, APOA5, VAV3, OARD1, NUDT15, CCDC32, KBTBD3, POM121L2, SNX32, EPHB3, ATP5IF1, LBX2, TTC39A,
NAA25, PLSCR4, TMEM171, LURAP1L, ALPK2, STIMATE, SLC18A2, CNOT6L, GIGYF2, LINC02693, MSH4, SALL3, RFWD3, IGLV1-44, EMP3, RNF170, FAABTP, CRIPT, PAQR3, PLAG1, NBEAL1, FRMD8, DPAGT1, DRC4, RNF41,
FMNL3, CLEC5A, SYT17, KCTD16, PRPS1, TMBIM6, HILPDA, NDUFAF7, CENPS-CORT, TMEM150A, TRPM4, LGALS12, MUC12, GMCL1, ABCB8, TIGD3, NAPB, COA5, GSTM4, MAPK10, SOWAHC, RBL1, ISYNA1, POGK, KRTAP17-1,
GABRB2, ZYX, PLXNA3, SYNGAP1, GZMB, F3, ST6GALNAC1, PHC1, SLC25A4, CALM2, AP4M1, ZBTB41, SLC35E3, C1orf56, SACK1F, BCAM, RNF166, TMEM182, MTERF2, ATF7, CDK20, LIX1, SEC61A1, FUZ, RBX1,
NCLN, FBXO36, ATOSA, F9, GJA5, ANAPC16, RBMXL1, GNG3, KLRK1, MIMS2, RAD1, BCAT1, ANO6, CCDC9, SURF2, OR2H1, MICU2, AKR1B1, CCDC144A, ADPRM, MMS19, LIMD1, LEPR, PPM1K, NXT2,
PUF60, C9orf78, CHRNE, WDR75, SPOCK3, ZNF250, SYNGR2, NR2C2, UTP11, SEPTIN1, PLEKHA7, CEP104, TGIF2, HMGB1, B3GALT5, PET117, SLC1A4, ZNF211, LTA4H, CCDC51, MIDEAS, RRP8, SNX25, IDI1, PDIK1L,
RABL2B, SNX9, POLE, ZNF326, HSPE1, INPP5K, KIF22, RRAS2, MAS1L, IGSF3, LIPG, ADGRL2, USP39, H2BC1, EFCAB13, C11orf24, MED22, SIRPB1, POLE3, IMPA2, MIIP, ARMC3, TSR3, ZNF540, STARD6,
IFIT5, TFF3, MAGOH, ZNF37A, MGAT3, MARK3, CUX2, LRRC58, SLC11A1, ZNF268, FLYWCH1, SLC25A51, KXD1, ITPR3, CTU2, HAGHL, PCLAF, EXOSC4, ARHGEF15, CRACDL, XAB2, DHX32, CASP4, CARMIL2, TPBG,
PSMD10, IFTAP, EPHB6, FPGT, WASHC2C, BATF2, NGF, FUT6, SMG7, SLC46A3, CFAP221, DDR2, NDST3, RCBTB1, SMIM10L2B, CHRNG, DFFB, SLC9A4, CFD, DBF4B, TRIM16L, AP1M1, ISOC2, C5orf63, ZFP64,
CALML3, CNKSR3, TOM1L2, SRP14, NME2, DKKL1, YME1L1, GPR63, COX14, HMGXB3, PPTC7, ERV3-1, KCNK12, MAJIN, PPP4R2, EPB41L5, B4GALNT1, LYNX1, PFDN4, OOEP, CACNB3, PAM, ARHGAP40, SERPINB8, APCDD1,
DTYMK, LZTFL1, HES4, ARL6IP5, SENP8, CCDC40, ZNF519, EXOSC1, TRAF3IP2, DYNLT2B, EFNB1, MTHFD2L, CENPO, RCN3, AMH, KDSR, RWDD4, SCYL2, PANO1, KPNA4, YKT6, NUDT19, SULF1, TTC38, JADE2,
CYP1A1, DCTN2, PIR, APCDD1L, SLC25A10, SRSF8, RAB1B, SHOC2, COQ8A, GLE1, CLDN16, BBS2, PRPF38A, DGKG, ECT2, ACKR3, TMEM132D, ATP5F1B, PDSS2, CDS1, MYBBP1A, NAP1L1, KRT18, FOLR2, CHST2,
GAPDHS, CTR9, PURA, CUL4B, CZIB, CFAP20, GPR137B, CARD16, LCAT, AURKA, COMMD5, SLC29A1, LRRC36, ADGRE5, PPM1L, CENPS, RASSF6, CDH18, GLIPR2, MBL2, SIGLEC10, AP1G2, UBR7, SEC24D, UBE2F-SCLY,
ZNF572, ADAM17, CCPG1, CROT, ARFIP2, SLC46A1, ASAH2, RET, TMEM272, KCNIP3, TASOR2, GAREM1, SUSD1, NDFIP2, NEDD1, UQCR10, FAM24B, TRA2A, PDK4, TRAV8-7, ST8SIA4, OTOP2, ATL3, ZNF444, POLR1B,
CDKN2B, TWIST2, UBR3, RAB17, LSM6, NIPBL, GRINA, BEND2, KAT14, ZFYVE19, RIC1, NELL2, CDHR2, SMIM22, MXRA8, FBLN1, SCRIB, TBCC, TOPORS, AGRN, BRWD3, GSTO1, OXGR1, OXSM, SNRPA1,
ZNF263, KRT10-AS1, ANKEF1, C1orf198, NONO, MFAP4, LCN6, COG5, HMGCS2, ZNF714, DPY19L3, CCDC22, PLGLB1, ASH2L, MAP1A, WDR55, KDM5A, BCAR1, CLTCL1, NPEPL1, GEM, BOLA3, ABCC4, RBP5, SIAH2,
SETD3, KIAA1191, PIGQ, IRGQ, RNF103, LRFN5, PCDHGB2, ACTR3B, LUZP2, CDHR5, STPG4, RBFOX2, MYCBP2, KSR1, DDR1, SAP18, NUPR1, APBA1, CASP9, PPT2, ASF1B, TXK, PAX2, METRNL, CPA3,
RNF26, GLI3, NIPAL3, RNPS1, ERF, ZNF461, FOXD1, ZBED1, EIF4EBP3, POFUT4, MRPS23, CCDC174, TBC1D25, TECR, TUBB, ERCC6, GLIPR1L2, KCNE1, CDC23, LIN52, TCIM, ZKSCAN4, ADAM32, GPRC5A, DSCAML1,
RPP25L, EVI2A, LILRB3, NDUFC2, SUMO1, MIER1, PAK1IP1, MYL12A, VCAN, PYCR3, SH3RF3, FAM193B, MEP1A, USP32, CREB1, NKX6-3, EIF3J, NAPRT, ZNF449, TAF1D, NIP7, ASDURF, KATNB1, BEST1, KCNH1,
TUT7, RSPO3, VNN1, BRD8, GHRL, ADCY4, PTPRA, SHKBP1, GXYLT1, TM2D3, AK9, SLC66A2, KDM5D, ARHGDIB, DGKH, MAP2K6, OLFML1, CYP3A7, BRMS1, PNMT, MSH6, POMGNT2, POC5, LMO3, DUSP10,
TAFA2, EFNA4, PRPF6, TPD52, UMOD, COPB2, PTPRD, ITGAV, CSF1, ARMC1, SOCS7, AJUBA, DENND1B, DDX42, DNAAF8, EIF4G1, ELAVL1, DYRK4, TLK1, RTN3, TNFRSF13B, GMNC, ACOX2, ARL14EP, SLC75A1,
DUX4, CACUL1, HJV, CDV3, OPRD1, MMP8, PTBP2, NCF2, CPD, H2AC6, DRC2, TMEM201, CYBRD1, URI1, TPM1, ENDOD1, PDHA2, TMEM245, CCL28, FAM219A, DPYS, SSTR5, TNFRSF21, KRTAP5-11, TMBIM1,
CFAP410, SNX33, GLMP, SUDS3, SARDH, JUND, RPL37, FLAD1, TROAP, NTNG1, CARNMT1, BAP18, ARHGEF10L, S100A3, DES, ARL2, BCL2, MTPAP, DMGDH, ZACN, PPP1R18, TMEM138, GFRA2, ATP6V1A, LTBP2,
CES2, LTAP1, GRP, LMBR1L, KRTAP5-7, CHL1, ATL2, SLC22A23, FXR1, HCFC2, SLC39A8, FAM162A, ZNF780A, PEX13, HOMER1, C3orf80, PIGBOS1, SHF, AFAP1, C8G, ZNF24, KLHDC7A, CBX7, FBRS, COX7C,
PLPPR1, ZBTB26, FBXL7, DDX56, LRRC59, SLC41A3, GLI4, ARL2BP, LIN7B, MTMR2, CCL20, DRD2, APC, PTK2, EXTL1, SLC16A6, PCDHGB1, DEGS1, PSMD1, CCT2, ACE2, SPDL1, PPA2, CCDC88A, PPP2R1A,
A2ML1, DGCR6L, MAP4K4, RFFL, CLTA, C5, LSM2, ESR1, SLC39A5, TCERG1L, UCP1, VPS16, TRIM35, PGLS, KPNA5, MOB3B, TATDN3, KCNH3, SLC25A18, PPP2R5B, POLR1C, PRM2, SATB1, MAST1, SEC23B,
IRS1, PDCL3, NRM, RYK, BTNL9, PCDHGC3, ZCCHC4, CYP17A1, THRA, RPF1, CTSE, AHCYL1, NTN3, C19orf73, QTRT2, C4BPA, CCDC197, ABCC10, ICA1, CELSR3, CFHR4, GPN2, TSC1, SCAF4, PLEKHF2,
HACD3, MAPK8IP3, CMTM8, PIWIL4, INO80E, MANBAL, SNX3, ASB9, CLEC4G, MYO10, FAM227A, S1PR3, LOC112694756, ICE2, CCDC18, CCDC159, PPP1R9A, C6orf58, SIN3A, VWCE, ATP11A, ZNF658, FSCN1, GPI, NNT,
SLC25A20, RPS15, MDM2, PRSS42P, DBP, TOLLIP, SCO2, RPL14, TRIM9, VPS9D1, RPGRIP1L, BRD1, PIGG, PSPH, MBD3L1, TRAJ44, SETD6, MELK, KYAT1, TMEM268, ZFPM2, KDM4B, MINDY4B, RAB8B, RANBP3L,
SUMO3, FBXO4, NDUFS2, MFN2, CRABP2, ASB10, PPM1M, CS, KREMEN2, MICALL2, GJB2, HJURP, TRADD, PHLDA2, UMODL1, ITPK1, SREBF2, ENTREP2, SGO2, CSE1L, ARPC5, SLBP, PENK, PIERCE2, PLEKHF1,
MARCHF5, MAP3K7CL, OGFOD2, ARSK, ARHGEF17, GFER, CHCHD3, CDH6, ECI2, MISFA, GHSR, WDSUB1, TMEM109, RMND1, SLC48A1, DIXDC1, SLC35D1, PLPP3, MAN2B1, SAFB, SLC8A1, RBM42, CCDC68, LRAT, THNSL2,
PGAP1, SKP1, HECTD2, LHX2, ATF1, HIGD2B, STARD4, ZNF442, EEF1E1-BLOC1S5, MOXD1, PDZRN3, AP1S3, FGA, FNIP2, ATP6V1G2, LIPT2, PARP16, BIN1, USO1, NCOA6, MTCL2, MYZAP, KLC3, PCSK6, RB1CC1,
TMEM132C, PFN4, TMEM8B, PLAAT2, GALP, STRA6, KIF21A, ACTR5, COA6, MBTPS2, CMTM2, SS18, CETN2, TEX35, SMYD4, PTH2R, REEP6, G6PD, VAMP8, PAX1, SLCO1B3, ADPGK, ATP1A3, CCDC181, RASAL2,
TACR2, HTATIP2, RSAD1, PADI2, ADARB2, CRMP1, PIGP, MAP2, HDAC6, JPH3, CCT7, FXYD3, JPH2, REXO2, PARP11, LRRIQ3, PTGES3, RNLS, THUMPD1, DPPA4, IQUB, ANKRD12, SPP2, FAN1, ALDH9A1,
USP38, PLAC1, NTNG2, ATP5MC3, NOD1, FMO5, CISD3, CHLSN, FAM53B, ASF1A, DNASE2, SLX9, SLC25A39, PWWP2B, SPATA7, SLPI, USP29, SAMHD1, NUDT13, GJB7, GRB7, MAGEF1, CHRD, PXDNL, USP43,
EIF2B2, TTPA, INO80B-WBP1, DOCK8, LIPE, VAC14, MDFIC, SPTLC2, TTC7A, PLPPR5, UBE2L6, MLLT10, TRGJ1, COL5A3, KCNG1, NAA10, AKAP17A, UCK1, REN, CCDC85A, GOLGA2, ANKRA2, KPNA7, IGBP1, SEC16B,
DDX39B, RPL17, FNDC5, NEK7, CCHCR1, FASTKD2, HAUS6, BNIP3, FGF12, HSP90AA1, RPL27, ZNF354B, MOSPD3, ZBTB44, POLR3C, CCDC92, LYPD2, MBD5, ZNF845, TP53AIP1, RCC2, SLC2A5, OLFM2, CNOT4, SLC8B1,
CNPY3, CYP4V2, VAPB, CYP20A1, TXLNB, PLK4, GPR82, MARK4, SPATA17, RPL29, PPP2R1B, RAB11A, HOXA13, DOCK1, FOXO3, HTR1A, ZNF226, WNT10B, ZNF160, PADI1, IL6, MAGI2, TMT1A, GYS2, ZNF768,
CD79B, TLCD3A, AGBL3, NFKBIL1, CAMKV, MCTS1, SNCA, TOMM5, ZFP62, ZNF251, GTF2E2, IST1, EXOSC5, RUMY2, TOM1, C1orf174, EEIG1, GYS1, PCSK1, RHOB, ZNF202, UGCG, ZCCHC18, ANXA5, NECAP1,
GRM2, HMOX2, CSTF2T, IL3RA, SPR, PRRT1, ZMYM2, CCDC90B, TNFAIP1, DBI, NME6, HGSNAT, METTL5, ADD2, PCSK9, DPEP2NB, ANKRD35, EIF2AK3, FILIP1, PPM1F, FBXO47, ZNF682, WDR91, SFMBT2, SP2,
TBL2, GNG12, ITGB1BP2, SYNPR, EBF1, COL16A1, CYP2E1, C2orf81, C4orf33, TMCO4, RSBN1, CORO2B, FHOD1, MAPK8IP1, SLC38A8, NSRP1, ANKRD20A8P, TXNL1, PRRG4, ADAM9, ST3GAL1, GSC2, PDLIM4, CHP1, PPP3R1,
NID1, LYSET, COP1, VPS18, MNDA, PTAFR, CEP85, GPT, SLC2A9, SERPINA11, KLHL17, NEU4, PDE4D, MIS12, SRGAP2, QRFP, POU2AF3, MAMLD1, EPC2, ARL14EPL, PAPOLG, ARHGAP39, NBN, KREMEN1, CCK,
STAT5B, CAPN14, TRPC4, ING4, GK5, CD59, SEPHS1, EHBP1L1, PSMD14, SESN3, REST, PRKCI, DRC11, HIC1, FRMD1, MX2, PYURF, ZNF792, CSRNP1, PIGY, TPRX1, ANKLE1, HAT1, RAD51C, SPNS1,
SORCS1, ZNF222, DNAJC6, WDR83OS, FIBP, CELF2, COA4, DDX24, PTMA, MT-ND4, CYB561D1, LPA, TAF11L14, GRPEL1, MED15, PPP1R11, CHST3, TBCCD1, MRPS14, GTF2A2, CRIPTO, F7, PHF5A, WBP1, ERO1B,
PPHLN1, ZFPM1, NEUROD4, BCAN, FN3KRP, ZNF500, ELN, WNT1, HRH2, PHF20L1, NRXN2, UCHL1, NFATC3, AHSG, SLC12A8, MAP2K4, ZKSCAN5, BPI, TRAM1, SPMIP6, FOXJ1, CLIC1, SEC31A, FAM185A, CCDC154,
THBD, FBXL17, AMIGO2, GBP5, CILP, EFHC2, FSD1L, SORBS2, IGSF23, SH3PXD2B, SERINC5, STK32A, RFX8, EIF3G, STT3A, ATP1A2, PTK2B, GATB, ST8SIA2, GDPD5, DENND4B, COQ5, WTIP, TRAPPC2B, TEP1,
IGSF10, ZNF878, SLC9A2, OPTN, CD82, ZHX1, REM1, EBLN1, IDO1, BANF1, OGG1, MT-ATP8, UPB1, ENC1, TNF, MALT1, LRATD2, RELL1, GALNT3, SERINC2, MAEL, AIMP2, TNKS, NAA38, PEX1,
MT-ND1, FBXL14, TONSL, KCNK1, PAWR, CA12, PDCL2, FAAH, TIMM23B, CHRNB2, ZMAT2, PEAK3, TRMO, AIFM1, PTPRB, TRMU, SLC5A10, ABCC5, SREBF1, NLRP9, HSPB2-C11orf52, EFHD2, CLYBL, HOOK2, MFSD2A,
HMG20A, GPR137C, ZNF799, ADAM22, SAT1, AKR1C4, CSDE1, HAO2, GCNT2, ASXL1, ADGRG1, PPIC, RIF1, ACOT8, MTA2, GRM5, CIMIP1, METTL26, SPIRE1, HFM1, RAB5B, TTC8, SERPINA6, ROPN1B, BLVRA,
NXNL2, RCE1, KCNA1, PROM1, RNF13, EYA3, PTPRN2, LCP2, GANC, POU4F3, PRSS1, EXOC5, HCAR1, NUP50, ATF6, CLGN, TDRD7, PPARD, STIM1, NAP1L4, CDCA4, SH3RF1, RGP1, GABBR2, BUD23,
STK38, KIF25, RPL22, SARNP, HDDC3, PROSER2, CAPN10, DENND6A, ITPRIPL2, P3H1, FBXO25, TAPBPL, TRPV2, RBM8A, STEAP2, FBXO5, GMDS, LRR1, RNGTT, CX3CR1, ZDHHC18, BCL10, SECTM1, CLASP1, PCDH18,
WNT2, TTC9C, SNX19, ANKRD53, PHLDB1, TAL1, BRPF1, SCNN1A, TDRKH, ZNF347, ZNF697, ZNF26, SERPINA10, VPS33B, SIGLEC15, PRMT7, ZNF579, USP6NL, ACBD5, MAGED1, ADGRB3, CMYA5, NDUFAF5, SAMM50, PGBD3,
KSR2, ZNF397, IGHD6-13, DHRS9, CIMAP3, NDUFA9, CASP1, SFTPD, RPAP2, ARG2, PGCKA1, CTCFL, FIGN, MCM2, COLEC11, ZNF554, BAZ2B, MRPL37, MT1F, TGFB3, CEP76, SPATA16, PLCL1, SIRT5, CD1C,
AFTPH, IGSF11, TEN1, FAM89A, SLC12A5, CUL1, HYKK, SKIL, EIPR1, NME9, RFXAP, KIRREL1, PEG10, CAMTA2, ZNF285, CFAP73, F2RL1, DOK6, SSC5D, COX16, FGFR4, E2F3, TEPSIN, CALCR, DIABLO,
TIGD2, UBE2T, P2RX2, KLHL20, BICD1, JAGN1, KIF23, TTC36, PLPP5, RRP1B, PKP3, CAMTA1, POLR2J, TBC1D16, KRT7, UBE2H, SOD1, PTPN3, NEK8, CD248, PHB1, UBE2Q1, EFCAB7, SEL1L, DPH7,
RPL23, IQGAP3, NTN5, TNFRSF1A, POLA1, METTL17, ATP6V1D, FBH1, ACAT1, ASB1, EFNA5, SUN1, MLIP, STX18, SIGLEC6, JDP2, ADSS2, SCN1A, HAUS5, MT-CO3, SPC25, MED11, APOL2, LRP12, MED19,
DYNLT1, ANTXR2, GOLIM4, SLC2A6, ZNF184, CA10, SP140L, IAPP, LOC645967, TSPAN14, C6orf89, DPYD, SLC16A1, UTP23, NDUFB3, TF, FEV, SHISA8, ANXA10, S100A11, JMJD1C, TCOF1, KPNA3, NCS1, GLS2,
ANKRD11, SLC38A4, MRGBP, RIPOR3, ORC3, GPHRA, COPS7A, SAMD11, APBB1IP, PTPN21, RPRD1B, GIPC2, GSDMB, GNA15, SLC22A9, PPARG, MLPH, MRPL41, IGHV3-21, CD69, MPDZ, LRCOL1, CDCA3, ELF1, PXYLP1,
RPL17-C18orf32, CDC42BPA, COTL1, PTPRF, TUT1, PMM2, TRIM41, SLC25A23, DNAJC21, ABHD10, MITD1, ZNF521, BABAM2, POLR2A, IL17RE, PRICKLE1, KBTBD2, RTF2, HSPA6, THEM4, SLC22A12, DELE1, CDK11B, TFR2, DRC1,
HIVEP2, NARF, DNAJC1, METTL25B, STEAP4, KDELR1, MRPS25, ARFGAP1, CCER2, RSPH3, TBC1D12, CCNL1, MAFK, BLZF1, PRODH2, CFAP54, TMED3, PRSS12, DNAJC2, TRIO, THAP8, MOV10, CTSL, GGT7, FBXW11,
TMEM123, ITPKA, CFAP100, SMCR8, TLE6, SPN, RAD9A, LEKR1, ODAD1, MPZ, BLNK, PLOD3, DDIAS, TESK2, CTNNA2, KCNS1, FKBP10, CHRM1, COL2A1, AURKC, RNF216, AGK, FH, L3MBTL3, ZNF655,
GPR176, FARP2, FAM124B, NQO1, ANXA3, SPDYC, TRIM39, DMXL1, DUSP7, SSBP2, RAB3D, C14orf39, PYGO2, FCRL4, EEF1AKMT4-ECE2, C5AR2, SHOC1, NR5A2, C3orf85, SYTL2, ICAM2, CRY2, POTEH, GASK1B, GEMIN4,
LAMTOR5, CLEC20A, KASH5, ZFAND5, TMUB1, CNPY4, FEN1, HLCS, TMEM266, ARHGAP44, LGI1, SQLE, MAD1L1, CCSAP, PTPN22, DLK2, NOTCH2NLA, RAB19, SYNE3, ABTB1, CHMP2B, ATXN7L1, MS4A6E, MAB21L3, FGFR2,
KLK4, GCN1, ELOF1, DZIP1L, RPL11, PET100, B3GALT4, TRIM27, ERBIN, ZNF292, JAG2, TMEM87A, TOX2, POC1B, PLA2G4C, TBC1D10C, UPP1, RTCB, TRIM33, MOB2, NFIL3, GMPS, HS3ST4, PEAK1, ADIPOR2,
BHLHE40, SLC25A53, NMB, FGD2, TAGLN2, PGP, DNTT, ATF4, TFB2M, NCBP2, GRAMD1C, PHLDB3, CLP1, FZD2, ZNF696, XTBD1, EXOSC6, TAOK3, CLCN5, SPOCK1, RHBDF2, SBK3, ACP1, RNF212, UBE2D1,
ACAP1, RXFP3, POLH, MYOCD, PHF6, WDR90, ALG5, STKLD1, FXYD4, FGGY, RPL13, DRAP1, ECSIT, CREB3L4, ZNF703, NDUFB5, VANGL1, SENP3, TEAD3, THBS2, IL33R, TSSK6, C2CD2, UQCC2, GSTM2,
FOXO4, CCDC190, TMEM258, SYT8, ARHGAP21, CTSO, CDK13, SELENOW, GPN3, AK3, WASF2, AGPAT1, RNF111, TUBGCP4, SLC35A3, IGLJ5, CDIPT, PTPRU, RBPMS, COX10, IFIH1, PITX3, CR1L, BUB1B, RDH13,
CMAS, TNKS2, STAM2, FAM81A, ANKRD36B, UBXN2B, HSD17B3, ZC3H12A, ERN2, S100A7A, CRBN, MMP19, CDR2, HR, PRDX4, TCEA1, FRAS1, DYNC1LI2, TULP4, H2AX, ZNF707, ANXA1, MEOX2, TFRC, LOXHD1,
SCAP, IRX5, AFDN, CHD9, SLC7A11, PANX2, TXNRD3, FAM86B1, FBXW2, MAP1B, C2orf68, XPO6, AKT1, SKI, HDGFL2, CSPP1, PPM1E, TMEM33, PALD1, CYB5D1, HRAS, SLC2A14, NEU2, MAPK1IP1L, RRAD,
CAPN8, RASD1, TAF5, RBAK-RBAKDN, MAGI1, BBS1, RAD23A, PCCA, PIGK, SYCP1, EBI3, CSMD3, ZNF200, KHDRBS2, USP4, TUBB4B, SAA1, WDR37, SRRT, SEPTIN3, IGHV6-1, RBFOX1, IQSEC3, BBS5, NECAB1,
H2AC11, CHRNA3, NOP14, KIAA0040, POLR3E, PAIP1, HAL, CERS2, PLAUR, BPIFB1, OAT, ABCA5, AGBL5, CDK18, KCNF1, ZMYND8, CAV1, TIMP3, BOLA1, SLC16A12, COL12A1, GOLM2, CELF6, DIS3L, PCDHB3,
PIP5K1A, TM4SF4, MAST4, SELENOI, CCR4, ACAD8, KLHL6, C7orf25, CELSR1, HNMT, IFT81, AP2B1, TJP3, ARID5B, SLC35E4, TIGD6, SNRNP27, TMEM126A, ABCG1, CSNK1E, ABCB10, SELENOM, XXYLT1, GNAQ, RSRC2,
HLA-C, FBXO11, INTS8, TAS2R14, RPS9, PEBP4, CRISP1, HOXA5, CLDN14, OSBPL10, USP20, BLTP3A, MYH9, ALDH3A2, MS4A18, RPS20, RASSF1, FAM177A1, PDZD9, TRGV9, LPIN2, APOL6, OAZ1, PARP9, ABCD4,
CNOT3, CLEC12A, ZNF217, C7orf57, CLIP1, C6orf136, FOXC1, ABHD16A, NSUN6, SH2B2, DERL1, PIGT, SLC38A9, H4C1, GSTP1, SVIP, THOP1, SIRPG, TREX2, TMBIM4, CFAP68, PLSCR3, UGGT1, ARPC3, UCHL3,
RAP1GAP2, THAP1, AIF1, CFAP53, ITGB8, SAMD13, LIPH, CDNF, TAC1, VIPR2, GALNT12, MIR1915HG, CLRN3, SEPSECS, SLC5A5, PTPRM, PTCHD1, NDUFS6, GDA, ABHD13, NDUFA3, ANO7, ZNRD2, CBS, MTA3,
STX7, ABHD14A-ACY1, CEP68, CFAP46, FLNC, ZNF610, APTX, ESYT3, LONP1, RPL26, ZNF136, DSTYK, ARPC1B, MTSS1, NMNAT1, CYGB, AKAP6, ZNF346, ALG12, P2RY2, UBN1, ATP5MF, HMGCL, RNF187, RTBDN,
SLC6A1, NACC1, NCAPD2, LUC7L, CCN5, ZNF362, ARIH2OS, LRRK2, COMMD3-BMI1, DDX23, ZDHHC16, LRRTM3, FKBP11, ZFYVE21, DERL3, C15orf62, SERF2, GDAP1, CDK9, H1-2, TRAJ41, AP1G1, EBAG9, YEATS4, RBM48,
GCNT1, PRR12, ENY2, NADK, ZNF229, DRD1, KDM2B, EPS15, DNAJB2, GRIK3, WDR87, CARF, ANKHD1, SIX1, PRR15L, MCUB, ARFGEF1, CCNG2, TCHP, AGAP2, FRRS1L, ZNF443, EFR3A, SEPTIN11, EIF2AK2,
PANK3, CEACAM3, MUTYH, U2AF2, ARHGAP42, LCN15, CWH43, COL21A1, PPP2CA, FAM53C, CYB5R3, SVOP, APIP, RNF25, PHKG1, ATP6V0B, AVIL, TBC1D10B, RBM15B, SLC19A2, MTF1, PABIR1, SCAMP4, LIN28B, SYT9,
MRPL15, GTF3C6, HCN1, TIMMDC1, NR3C2, TRIM15, EDC3, PRXL2B, RNF225, CYB5B, ZNF619, PREX1, PSMC1, STK17B, TNFRSF18, PKHD1L1, GUCD1, SLC39A1, TH, FETUB, ATG16L2, DERA, HAGH, UBALD1, CPSF1,
ZNF264, C1RL, EYA4, ERN1, RPL39, GOT1, SF3A3, CRIM1, C2orf76, GPR83, C17orf67, VCL, PIWIL2, PTGR3, RNPEP, CHSY3, TERF2, DLL3, PLXNA4, LRP10, ETFB, BIRC2, XPOT, EPHB2, SHISA3,
HADH, MSH3, ACTL8, EMILIN2, LIN54, TMEM107, DDC, SYCE2, LAMB3, STK38L, ETNK1, DNAJC25, GRB10, HPS4, TRAF3IP3, SH3PXD2A, CACNA1D, LMBR1, ZNF516, ABCC2, DSN1, IL20, PNO1, COQ10B, TNFRSF8,
TBC1D19, CNIH1, LPGAT1, DLAT, IRF2BPL, EIF2A, PIK3R2, IFT22, CHD6, HBEGF, PAK1, SEC24C, DDX31, PTK6, PHKG2, PAFAH2, DPY30, ARNT, STXBP2, CTDSPL, CSGALNACT1, LIG1, PFDN1, PAPPA, BCKDHB,
KLHL22, YWHAQ, PCED1B, STAB1, CABP2, RUVBL1, NFATC4, RSF1, CCNA1, NFASC, CBX5, ZNF280B, RBM41, TRAPPC2, WASHC3, ZKSCAN8, ATP5MC2, GNAS, UBAP1, NTN4, GFPT2, PC, KIF2C, GYG2, IL20RA,
UIMC1, CXXC5, CNPY1, NRARP, MCM5, MCOLN3, NECAB3, KRT16, CDYL, IARS2, RPL38, CAPN1, CDC20, PLVAP, PSENEN, ERFE, AP2A2, TEKT3, DIDO1, CCDC77, TLCD2, LNPEP, CENPBD1P, ACTR3C, EMC4,
KCTD12, NSL1, SLCO3A1, GNA14, HNRNPDL, OVGP1, DUSP19, ATG5, MAS1, LINS1, CSF2, SLC25A1, MED6, CHPF2, GPR156, ZNF573, CDC50A, NSD1, UGT2B10, RAB23, STAU2, TAPBP, RPS13, SLMAP, SYBU,
FAM3B, MARK2, CRYM, CIB4, PTGDR2, RWDD3, PXMP4, B3GNT2, ATP2C2, CLDN7, TUFT1, CCDC178, ZNF75D, ARIH1, SGSM2, SLC37A3, GADL1, BICRA, CNTRL, DUT, CKAP2L, HLTF, TICAM1, TIPE1, BRCA2,
HYCC2, EPDR1, NDUFA5, ACSS3, ATMIN, MTURN, GBA1, VMAC, TRAJ24, MEX3C, NHP2, BTBD17, MCCC1, SERPINA4, PGLYRP2, TARS2, ATXN7L2, SYT11, KCNQ1, EGFR, GPATCH2L, TP73, ZBTB20, ANXA6, BZW2,
OSBPL1A, MMP16, GAB1, DNA2, RAD21L1, SOX11, SLC27A4, LTBR, MYBL1, PAK4, SQSTM1, VPS13D, HS3ST3A1, NR1H2, MYOG, LHFPL3, RAB27B, KIF6, PURG, CFHR3, CLN6, SALL4, HOXB6, CYB561, INAVA,
PARP14, METAP2, MRE11, CDC42SE1, WSB2, CRIP1, ESR2, BBOX1, MYG1, FRMD4B, ARHGAP20, RUSF1, RINT1, NRBP2, ARRDC3, KLHDC9, TICAM2, AOC3, ATP6V0D1, SIGIRR, PYCR2, DNM3, H2AC20, ACACA, POGLUT3,
TTL, IARS1, RCAN2, WDFY2, FNDC4, ACKR5, ZKSCAN2, RNF208, AHCY, BCL3, PMEPA1, MRPS17, ANKRD1, WWC3, SUB1, RNASE2, NEDD8-MDP1, ARNT2, ZBTB24, SHARPIN, DNAJC5, PABPC1L, PIM2, CRACR2B, CHSY1,
NXN, MGAT4B, ZNF571, POLR3H, R3HCC1, NDUFB6, BAD, ZNF487, CA14, CYB5R2, GGA2, SULT1E1, NEURL2, KIFC1, INTU, HCK, ZSWIM2, SERPING1, FKRP, MTHFR, POGLUT2, B4GALT3, FAS, HLX, NGEF,
GPS2, COIL, CCDC3, POLD1, SMIM10L1, RNPEPL1, INPP5A, R3HDM1, COPS5, H2BC5, CLEC9A, FST, RNF126, TRAJ6, TBCK, SMARCC1, UQCC5, DHRS1, CHAF1A, PPP2R2C, PNLIPRP1, GPRC5B, KANSL2, DHX38, ZNF587B,
ZNF654, ELAPOR1, PPP1R3C, RPL36A-HNRNPH2, IFT25, LYRM4, RAB3A, PPP5C, CHST12, STRN3, RADX, TRAF7, FBXW4, BRINP2, WDR31, TMEM167A, RBMXL2, CWC27, ABCC11, UFM1, NDST1, POGZ, PHIP, C8orf33, MLEC,
FCRL6, PEF1, SUPT6H, SCN3B, ZNF174, FBXO16, SMARCA5, SUPT7L, DHX15, DPYSL2, LAMC2, PLAAT3, RBM28, PIK3R5, ARHGAP15, ZNF593, ATRNL1, HTT, IL19, DMAP1, KRT23, C1GALT1, TMEM62, SCRT1, H3-3A,
TOGARAM2, TESC, CYP21A2, PLPPR3, TCTN1, SNX29, SHISA9, DHCR7, EPB41L3, AREL1, SMIM10L2A, IL12RB2, NPDC1, PLEKHG7, FGF9, C9orf152, DENND3, MYT1, PSTPIP2, RNF144A, SLC35A5, IGFL4, PPP3R2, TP53INP2, LOC402624

Transcription factor: RXRA (retinoid X receptor alpha)
